microRNA set: GO0008202 steroid metabolic process
Species: Rattus norvegicus
Database: miEAA, miRWalk GO mature

microRNAs (1):
rno-miR-7a-5p
